synaptic vesicle
Xenopus tropicalis, Gene Ontology annotations

A secretory organelle, typically 50 nm in diameter, of presynaptic nerve terminals; accumulates in high concentrations of neurotransmitters and secretes these into the synaptic cleft by fusion with the 'active zone' of the presynaptic plasma membrane.

Identifier: GO:0008021
Parent terms: is a exocytic vesicle; part of presynapse
Child terms with annotated genes: synaptic vesicle membrane (68)
Aspect: cellular component
Evidence codes: IBA biological aspect of ancestor; IEA electronic annotation; ISS sequence or structural similarity

Genes annotated directly (4):
- cops4 (COP9 signalosome subunit 4): located in, IEA | is active in, IBA
- tmem230 (transmembrane protein 230): located in, IEA | is active in, IBA
- cdk16 (cyclin-dependent kinase 16): colocalizes with, IBA
- slc32a1 (solute carrier family 32 member 1): located in, ISS

Genes annotated directly: located in, IEA (11):
synpr rabac1 cops5 syn1 syp syn3 syn2 trim9 sypl2 rogdi sypl1

Genes annotated directly: is active in, IBA (37):
amph, ap2m1, bdnf, bin1, clcn3, clcn4, clcn5, ngf, ntf4, picalm, picalml, pick1, ppip5k1, rab12, rab13, rab23, rab27a, rab27b, rab37, rab3b, rab3c, rab3d, rab40b, rab40c, rab8a,
rab8b, septin4, septin5, septin5.2, slc6a17, snap91, snapin, ston1, stx12, stx7, syt7, tsnare1

Further genes annotated to more specific terms (57):
- atp6ap2 (ATPase, H+ transporting, lysosomal accessory protein 2)
- atp6v0a1 (ATPase, H+ transporting, lysosomal V0 subunit a1)
- atp6v0c (ATPase, H+ transporting, lysosomal 16kDa, V0 subunit c)
- atp6v1b2 (ATPase, H+ transporting, lysosomal 56/58kDa, V1 subunit B2)
- atp6v1g1 (ATPase, H+ transporting, lysosomal 13kDa, V1 subunit G1)
- atp6v1g2 (ATPase H+ transporting V1 subunit G2)
- atp6v1g3 (ATPase, H+ transporting, lysosomal 13kDa, V1 subunit G3)
- borcs5 (BLOC-1 related complex subunit 5)
- clta (clathrin light chain A)
- cltb (clathrin, light chain B)
- dnm1l (dynamin 1-like)
- doc2a (double C2 domain alpha)
- dtnbp1 (dystrobrevin binding protein 1)
- lamp5 (lysosomal associated membrane protein family member 5)
- LOC100497338 (synaptotagmin-1)
- LOC101732756
- mctp1 (multiple C2 domains, transmembrane 1)
- mctp2 (multiple C2 domains, transmembrane 2)
- otof (otoferlin)
- phaf1 (phagophore assembly factor 1)
- ptprd (protein tyrosine phosphatase receptor type D)
- rph3a (rabphilin 3A)
- scamp5 (secretory carrier membrane protein 5 gene 1)
- sema4c (semaphorin 4C)
- septin8 (septin 8)
- slc17a5 (solute carrier family 17 member 5)
- slc17a6 (solute carrier family 17 member 6)
- slc17a7 (solute carrier family 17 (vesicular glutamate transporter), member 7)
- slc17a8 (solute carrier family 17 (vesicular glutamate transporter), member 8)
- slc18a1 (solute carrier family 18 member A1)
- slc18a1.3 (solute carrier family 18 member A1 gene 3)
- slc18a1.4 (solute carrier family 18 member A1 gene 4)
- slc18a1.5 (solute carrier family 18 member A1 gene 5)
- slc18a1.7 (solute carrier family 18 member A1 gene 7)
- slc18a1.8 (solute carrier family 18 member A1 gene 8)
- slc18a2 (solute carrier family 18 member A2)
- slc30a3 (solute carrier family 30 (zinc transporter), member 3)
- slc9b2 (solute carrier family 9 member B2)
- snca (synuclein alpha)
- stx1a (syntaxin 1A)
- sv2a (synaptic vesicle glycoprotein 2A)
- sv2b (synaptic vesicle glycoprotein 2B)
- sv2c (synaptic vesicle glycoprotein 2C)
- svop (SV2 related protein)
- syndig1 (synapse differentiation inducing 1)
- syngr3 (synaptogyrin 3)
- syngr4 (synaptogyrin 4)
- syt1 (synaptotagmin 1)
- syt12 (synaptotagmin 12)
- syt13 (synaptotagmin 13)
- syt2 (synaptotagmin 2)
- syt5 (synaptotagmin 5)
- syt8 (synaptotagmin 8)
- tmem163 (transmembrane protein 163)
- unc13a (unc-13 homolog A)
- unc13b (unc-13 homolog B)
- unc13c (unc-13 homolog C)
